GOBP_NEGATIVE_REGULATION_OF_NITRIC_OXIDE_SYNTHASE_ACTIVITY
Mus musculus, MSigDB 2026.2.Mm, GO biological process

negative regulation of nitric-oxide synthase activity

Exact source: GO:0051001

Members (9):
- Nostrin (nitric oxide synthase trafficker)
- Gsk3b (glycogen synthase kinase 3 beta)
- Cav1 (caveolin 1, caveolae protein)
- Arg2 (arginase type II)
- Cnr1 (cannabinoid receptor 1)
- Cav3 (caveolin 3)
- Cnr2 (cannabinoid receptor 2)
- Nosip (nitric oxide synthase interacting protein)
- Gla (galactosidase, alpha)
